GO term: negative regulation of cardiac vascular smooth muscle cell differentiation
Species: Rattus norvegicus
Database: Gene Ontology annotations
Description: Any process that stops, prevents or reduces the frequency, rate or extent of cardiac vascular smooth muscle cell differentiation.
Identifier: GO:2000723
Synonyms: negative regulation of heart vascular smooth muscle cell differentiation
Parent terms: is a negative regulation of vascular associated smooth muscle cell differentiation; is a negative regulation of cardiocyte differentiation; is a regulation of cardiac vascular smooth muscle cell differentiation
Regulates: negatively regulates cardiac vascular smooth muscle cell differentiation
Aspect: biological process
Evidence codes: IDA direct assay

Genes annotated directly (1):
- Hey2 (hes-related family bHLH transcription factor with YRPW motif 2): involved in, IDA PMID:16151017
